Organism: Saccharomyces cerevisiae S288C
Source: Gene Ontology annotations
Aspect: biological process
Evidence codes: IMP mutant phenotype

Genes annotated directly (1):
- TSA1 (thioredoxin peroxidase TSA1): involved in, IMP PMID:15210711

GO term: response to hydroperoxide
Any process that results in a change in state or activity of a cell or an organism (in terms of movement, secretion, enzyme production, gene expression, etc.) as a result of a hydroperoxide stimulus. Hydroperoxides are monosubstitution products of hydrogen peroxide, HOOH.
Identifier: GO:0033194
Parent terms: is a response to oxidative stress; is a response to oxygen-containing compound
Child terms with annotated genes: cellular response to hydroperoxide (1)
